MP:0009412 skeletal muscle fiber degeneration
Mus musculus, Enrichr library MGI Mammalian Phenotype 2017

Set type: genes associated with a phenotype

Genes (9):
Des, Pfkm, Large1, Bag3, Ank1, Myof, Cfl2, Sgcb, Myh4
